Organism: Mus musculus
Source: PanglaoDB
Organ: Smooth muscle
Germ layer: Mesoderm

Other markers (4):
- Acta2 (actin alpha 2, smooth muscle, aorta)
- Gata5 (GATA binding protein 5)
- Nog (noggin)
- Foxf1 (forkhead box F1)

Cell type: Airway smooth muscle cells
